Organism: Homo sapiens
Source: DGIdb

Targets (15):
- PRKD3 (protein kinase D3): TdgClinicalTrial
- PRKD1 (protein kinase D1): TdgClinicalTrial
- PRKCE (protein kinase C epsilon): TTD, TdgClinicalTrial
- PRKCD (protein kinase C delta): TdgClinicalTrial
- PRKCA (protein kinase C alpha): TdgClinicalTrial
- PRKCG (protein kinase C gamma): TdgClinicalTrial
- PRKCH (protein kinase C eta): TdgClinicalTrial
- PRKD2 (protein kinase D2): TdgClinicalTrial
- ABCB1 (ATP binding cassette subfamily B member 1): NCI
- PRKCB (protein kinase C beta): TdgClinicalTrial
- MYC (MYC proto-oncogene, bHLH transcription factor): NCI
- CDK2 (cyclin dependent kinase 2): NCI
- HRAS (HRas proto-oncogene, GTPase): NCI
- PRKCQ (protein kinase C theta): TdgClinicalTrial
- PTH (parathyroid hormone): NCI

Compound: BRYOSTATIN 1
